# MP_NEPHROLITHIASIS

Organism: Mus musculus
Source: MSigDB 2026.2.Mm, Mammalian Phenotype Ontology

calculi (stones) occurring in the kidney

Members (7):
- Grhpr (glyoxylate reductase/hydroxypyruvate reductase)
- Slc2a9 (solute carrier family 2 (facilitated glucose transporter), member 9)
- Slc3a1 (solute carrier family 3, member 1)
- Mocos (molybdenum cofactor sulfurase)
- Mocs2 (molybdenum cofactor synthesis 2)
- Aprt (adenine phosphoribosyl transferase)
- Slc26a1 (solute carrier family 26 (sulfate transporter), member 1)

Exact source: MP:0002708
